# Defective TPR May Confer Susceptibility Towards Thyroid Papillary Carcinoma (TPC) R-HSA-5619107

Organism: Homo sapiens
Source: Enrichr library Reactome 2022
Set type: genes taking part in a curated pathway
Resource: https://reactome.org/download-data

Genes (32):
AAAS, MAP4K2, MAP4K5, NDC1, NUP107, NUP133, NUP153, NUP155, NUP160, NUP188, NUP205, NUP210, NUP214, NUP35, NUP37, NUP42, NUP43, NUP50, NUP54, NUP58, NUP62, NUP85, NUP88, NUP93, NUP98,
POM121, POM121C, RANBP2, RNASE7, SEC13, SEH1L, TPR
